# MKK7 (mitogen-activated protein kinase kinase 7)

Organism: Homo sapiens
Source: KEA3, The Kinase Library library
Content: substrates predicted from peptide-array kinase motifs

Predicted substrates (69):
- RBM39 (RNA binding motif protein 39)
- CTNND1 (catenin delta 1)
- MAP1B (microtubule associated protein 1B)
- RIPOR3 (RIPOR family member 3)
- POLR3E (RNA polymerase III subunit E)
- RAF1 (Raf-1 proto-oncogene, serine/threonine kinase)
- FXN (frataxin)
- IL2RB (interleukin 2 receptor subunit beta)
- HNRNPH3 (heterogeneous nuclear ribonucleoprotein H3)
- G6PD (glucose-6-phosphate dehydrogenase)
- CSRP1 (cysteine and glycine rich protein 1)
- S100A11 (S100 calcium binding protein A11)
- SRRM2 (serine/arginine repetitive matrix 2)
- SNX3 (sorting nexin 3)
- RP2 (RP2 activator of ARL3 GTPase)
- JUNB (JunB proto-oncogene, AP-1 transcription factor subunit)
- SNRNP70 (small nuclear ribonucleoprotein U1 subunit 70)
- BCAR1 (BCAR1 scaffold protein, Cas family member)
- CSF2RB (colony stimulating factor 2 receptor subunit beta)
- INPP4B (inositol polyphosphate-4-phosphatase type II B)
- DLG5 (discs large MAGUK scaffold protein 5)
- EIF4A1 (eukaryotic translation initiation factor 4A1)
- EIF4A3 (eukaryotic translation initiation factor 4A3)
- HNRNPA1 (heterogeneous nuclear ribonucleoprotein A1)
- BCLAF1 (BCL2 associated transcription factor 1)
- VANGL1 (VANGL planar cell polarity protein 1)
- SOCS4 (suppressor of cytokine signaling 4)
- RAPH1 (Ras association (RalGDS/AF-6) and pleckstrin homology domains 1)
- ITGB7 (integrin subunit beta 7)
- DSP (desmoplakin)
- PUM1 (pumilio RNA binding family member 1)
- YBX1 (Y-box binding protein 1)
- ARAF (A-Raf proto-oncogene, serine/threonine kinase)
- PTEN (phosphatase and tensin homolog)
- HNRNPL (heterogeneous nuclear ribonucleoprotein L)
- SEC23B (SEC23 homolog B, COPII component)
- DDX5 (DEAD-box helicase 5)
- RCC2 (regulator of chromosome condensation 2)
- IRS4 (insulin receptor substrate 4)
- ABI1 (abl interactor 1)
- SYAP1 (synapse associated protein 1)
- PCM1 (pericentriolar material 1)
- CRIP2 (cysteine rich protein 2)
- PRKAB1 (protein kinase AMP-activated non-catalytic subunit beta 1)
- EIF4A2 (eukaryotic translation initiation factor 4A2)
- USP5 (ubiquitin specific peptidase 5)
- AKR1C3 (aldo-keto reductase family 1 member C3)
- AKAP8 (A-kinase anchoring protein 8)
- IL6ST (interleukin 6 cytokine family signal transducer)
- PDGFRB (platelet derived growth factor receptor beta)
- EIF4H (eukaryotic translation initiation factor 4H)
- CKMT1A (creatine kinase, mitochondrial 1A)
- DOK1 (docking protein 1)
- LARP1 (La ribonucleoprotein 1, translational regulator)
- IRS2 (insulin receptor substrate 2)
- ROR1 (ROR family WNT receptor 1)
- CWF19L2 (CWF19 like cell cycle control factor 2)
- VAV2 (vav guanine nucleotide exchange factor 2)
- ZC3H4 (zinc finger CCCH-type containing 4)
- MYO1E (myosin IE)
- RNASEH2A (ribonuclease H2 subunit A)
- RBM3 (RNA binding motif protein 3)
- COX6C (cytochrome c oxidase subunit 6C)
- ATP5PD (ATP synthase peripheral stalk subunit d)
- NKX3-1 (NK3 homeobox 1)
- BCS1L (BCS1 ubiquinol-cytochrome c reductase complex chaperone)
- SRSF1 (serine and arginine rich splicing factor 1)
- CKMT1B (creatine kinase, mitochondrial 1B)
- ECT2L (epithelial cell transforming 2 like)
